# GO0008083 growth factor activity

Organism: Mus musculus
Source: miEAA, miRWalk GO mature

microRNAs (46):
mmu-miR-149-5p, mmu-miR-106b-5p, mmu-miR-29b-3p, mmu-miR-381-3p, mmu-miR-34b-5p, mmu-miR-425-5p, mmu-miR-143-3p, mmu-miR-20a-5p, mmu-miR-30d-5p, mmu-miR-297a-5p, mmu-miR-155-5p, mmu-miR-142a-3p, mmu-miR-1a-3p, mmu-miR-15a-5p, mmu-let-7b-5p, mmu-miR-7b-5p, mmu-miR-124-3p, mmu-let-7d-5p, mmu-miR-22-3p, mmu-miR-495-3p, mmu-miR-93-5p, mmu-miR-340-5p, mmu-miR-27b-3p, mmu-miR-206-3p, mmu-miR-125b-5p,
mmu-miR-24-3p, mmu-miR-30a-5p, mmu-miR-758-3p, mmu-miR-503-5p, mmu-miR-301b-3p, mmu-miR-541-5p, mmu-miR-31-5p, mmu-miR-16-5p, mmu-miR-223-3p, mmu-miR-9-5p, mmu-miR-140-5p, mmu-miR-20b-5p, mmu-miR-122-5p, mmu-miR-19b-3p, mmu-miR-190a-5p, mmu-miR-17-5p, mmu-miR-150-5p, mmu-miR-324-3p, mmu-miR-26a-5p, mmu-miR-27a-3p, mmu-miR-362-5p
